Organism: Bos taurus
Source: Gene Ontology annotations
Aspect: biological process
Evidence codes: IBA biological aspect of ancestor

Genes annotated directly (1):
- AASDH (aminoadipate-semialdehyde dehydrogenase): involved in, IBA

GO term: amino acid activation for nonribosomal peptide biosynthetic process
Activation of an amino acid for incorporation into a peptide by a nonribosomal process.
Identifier: GO:0043041
Parent terms: is a amino acid activation; part of nonribosomal peptide biosynthetic process
